Organism: Rattus norvegicus
Source: Alliance of Genome Resources disease annotations
Evidence codes: IEA electronic annotation

Associated genes (1):
- Adamtsl2 (ADAMTS-like 2): implicated via orthology, IEA based on ADAMTSL2 (Hsa), Adamtsl2 (Mmu)

Disease: geleophysic dysplasia 1
A geleophysic dysplasia that has material basis in homozygous or compound heterozygous mutation in the ADAMTSL2 gene on chromosome 9q34.2.
Identifier: DOID:0111725
Synonyms: ADAMTSL2-RELATED CONDITION; GPHYSD1; Musladin-Lueke syndrome
Parent terms: is a autosomal recessive disease; is a geleophysic dysplasia
